positive regulation of cell proliferation (GO:0008284)
Drosophila melanogaster, FlyEnrichr library GO Biological Process GeneRIF

Set type: genes linked to the term through PubMed papers that mention both

Genes (26):
192347, bsk, Cdk1, dac, dap, Debcl, dom, e(r), Ets21C, ey, ftz-f1, hpo, jumu, kay, kon, lz, Mlf, mol, Nf-YB, p115, Pi3K92E, Rme-8, sav, Skp2, mTor,
wts
